Organism: Homo sapiens
Source: Probes & Drugs

Targets (23):
- PLK3 (polo like kinase 3): biochemical pActivity 6.35
- CCNA1 (cyclin A1): biochemical pActivity 6.45
- CCNE1 (cyclin E1): biochemical pActivity 6.46
- CDK1 (cyclin dependent kinase 1): biochemical pActivity 6.8
- BMP2K (BMP2 inducible kinase): biochemical pActivity 5.49
- KIT (KIT proto-oncogene, receptor tyrosine kinase): biochemical pActivity 5.72
- FLT4 (fms related receptor tyrosine kinase 4): biochemical pActivity 6.23
- CDK5 (cyclin dependent kinase 5): biochemical pActivity 6.66
- PIP4K2C (phosphatidylinositol-5-phosphate 4-kinase type 2 gamma): biochemical pActivity 5.4
- CSNK1D (casein kinase 1 delta): biochemical pActivity 5.32
- CDK2 (cyclin dependent kinase 2): biochemical pActivity 6.46
- CSNK1E (casein kinase 1 epsilon): biochemical pActivity 5.75
- CCNA2 (cyclin A2): biochemical pActivity 6.45
- RPS6KA4 (ribosomal protein S6 kinase A4): biochemical pActivity 5.61
- DYRK1A (dual specificity tyrosine phosphorylation regulated kinase 1A): biochemical pActivity 4.35
- CDK5R1 (cyclin dependent kinase 5 regulatory subunit 1): biochemical pActivity 6.66
- PLK2 (polo like kinase 2): biochemical pActivity 6.62
- CCNB1 (cyclin B1): biochemical pActivity 6.8
- PLK1 (polo like kinase 1): biochemical pActivity 8.0; cellular pActivity 8.15
- IMPDH2 (inosine monophosphate dehydrogenase 2): biochemical pActivity 7.57
- CSNK2A2 (casein kinase 2 alpha 2): biochemical pActivity 5.79
- MYLK3 (myosin light chain kinase 3): biochemical pActivity 5.53
- MELK (maternal embryonic leucine zipper kinase): biochemical pActivity 5.29

Compound: NMS-1286937
